Phenotype: vertebral body end plate
Species: Danio rerio
Database: ZFIN single-gene phenotypes, by affected structure or process
Description: The vertebral body end plate is part of the autocentrum. The anterior and posterior surfaces of the autocentrum constitute the funnel shaped vertebral body end plates. The outer rim of the end plate is the vertebral body growth zone. The anterior and posterior end plates are connected by bony plates that are horizontally attached to the ourter contour of the autocentrum.
Identifier: ZFA:0007118
Synonyms: vertebral body endplate
Parent terms: is a anatomical entity; is a portion of tissue; part of centrum
Aspect: zebrafish anatomy

Genes whose perturbation gives this phenotype (5):
- ctsk (cathepsin K): (bone mineralization increased process quality) WT + CRISPR1-ctsk + CRISPR2-ctsk ZDB-PUB-210902-3; (fibrotic) WT + CRISPR1-ctsk + CRISPR2-ctsk ZDB-PUB-210902-3; (hard) WT + CRISPR1-ctsk + CRISPR2-ctsk ZDB-PUB-210902-3; 1 more
- sp7 (Sp7 transcription factor): (decreased water composition) sp7<hu2790/hu2790> ZDB-PUB-210902-3; (fibrotic) sp7<hu2790/hu2790> ZDB-PUB-210902-3; (increased width) sp7<hu2790/hu2790> ZDB-PUB-210902-3; 5 more
- crtap (cartilage associated protein): (malformed) crtap<upv1/upv1> ZDB-PUB-200403-81
- col1a1a (collagen, type I, alpha 1a): (carbonate increased amount) col1a1a<dc124/+> (AB) ZDB-PUB-180418-64; (apatite crystal configuration) col1a1a<dc124/+> (AB) ZDB-PUB-180418-64; (phosphate decreased amount) col1a1a<dc124/+> (AB) ZDB-PUB-180418-64; 6 more
- p3h1 (prolyl 3-hydroxylase 1): (malformed) p3h1<upv2/upv2> ZDB-PUB-200403-81
